# nuclear chromosome segregation

Organism: Sus scrofa
Source: Gene Ontology annotations
Aspect: biological process
Evidence codes: IBA biological aspect of ancestor; IEA electronic annotation

The process in which genetic material, in the form of nuclear chromosomes, is organized into specific structures and then physically separated and apportioned to two or more sets. Nuclear chromosome segregation begins with the condensation of chromosomes, includes chromosome separation, and ends when chromosomes have completed movement to the spindle poles.

Genes annotated directly (1):
- KLHDC8B (kelch domain containing 8B): involved in, IBA; IEA

Genes annotated directly: involved in, IEA (4):
- ESPL1 (extra spindle pole bodies like 1, separase)
- TTK (TTK protein kinase)
- SKA1 (spindle and kinetochore associated complex subunit 1)
- WAPL (WAPL cohesin release factor)

Further genes annotated to more specific terms (159):
A0A287B5T7, A0A287BKF7, A0A4X1U928, A0A5G2R093, A0A8W4FKF4, A0A8W4FM65, ABRAXAS1, ABRAXAS2, AKAP8, AKAP8L, ANKRD53, ARHGEF10, AURKB, BAG6, BCCIP, BECN1, BUB3, C1H14orf39, C1orf146, CCDC61, CCDC66, CDC23, CDCA8, CDT1, CENPA,
CENPC, CENPE, CENPF, CENPI, CENPQ, CEP192, CEP57, CEP57L1, CHEK2, CHMP1A, CHMP2A, CHMP2B, CHMP4A, CHMP5, CHMP6, CLASP1, CUL3, DCAF13, DMC1, EML4, F1RX69, F1SMH1, F2Z5K9, FANCD2, FBXO47,
GEM, GOLGA2, H3-3A, HORMAD1, HORMAD2, IHO1, INCENP, INO80, KASH5, KATNB1, KIF11, KIF14, KIF18A, KIF18B, KIF21B, KIF22, KIF23, KIF2B, KIF2C, KIF3B, KIF4A, KIFC1, KLHL22, KNL1, KNSTRN,
KPNB1, LATS1, MAD1L1, MAJIN, MAP10, MAP1S, MAP9, MASTL, MEI4, MEIKIN, MEIOB, MEIOC, MIS12, MISP, MND1, MZT1, NCAPD2, NCAPD3, NCAPG, NCAPG2, NCAPH, NCAPH2, NDC80, NIPBL, NSL1,
NUDC, NUF2, NUP62, NUSAP1, PHF13, PLK1, PRC1, PRICKLE1, PRODH2, PSMC3IP, PSRC1, PTTG1, RAB11A, RACGAP1, RAN, RANGRF, RB1, RHOA, RRS1, SACK1D, SGO1, SGO2, SHOC1, SKA2, SKA3,
SMC1A, SMC2, SMC3, SMC4, SPAG5, SPATA22, SPC24, SPC25, SPDL1, SPICE1, STAG1, SUN1, SYCE1, SYCE1L, SYCE2, SYCE3, SYCP1, TERB1, TERB2, TEX11, TEX12, TEX14, TOP2B, TPX2, TRAPPC12,
TRIP13, TUBG2, UHRF1, VPS4A, VPS4B, WRAP73, ZNF207, ZW10, ZWINT

Identifier: GO:0098813
Parent terms: is a chromosome segregation
Child terms with annotated genes: sister chromatid segregation (108); meiotic chromosome segregation (45); spindle elongation (8); chromosome movement towards spindle pole (5); metaphase chromosome alignment (72)
